regulation of cell diameter
Arabidopsis thaliana, Gene Ontology annotations

Any process that modulates the diameter of a cell, the length of a line segment that crosses through the center of a circular section through a cell.

Identifier: GO:0060305
Parent terms: is a regulation of cell size
Aspect: biological process
Evidence codes: IMP mutant phenotype

Genes annotated directly (1):
- IDA (Putative membrane lipoprotein): involved in, IMP PMID:23963677
